Gene group: CREB3 transcription factor family (CREB3)
Species: Homo sapiens
Database: HGNC gene groups
Description: References: PMID:31334233.
Identifier: HGNC group 1970
Parent terms: subgroup of Basic leucine zipper proteins

Members (5):
CREB3, CREB3L1, CREB3L2, CREB3L3, CREB3L4
